# neuromuscular process

Organism: Homo sapiens
Source: miEAA, miRPathDB GO Biological process mature

microRNAs (1):
hsa-miR-638
